GO term: primary miRNA processing
Species: Gallus gallus
Database: Gene Ontology annotations
Description: A process involved in the conversion of a primary microRNA transcript into a pre-microRNA molecule.
Identifier: GO:0031053
Synonyms: pri-miRNA processing; primary microRNA processing; primary miRNA modification
Parent terms: is a miRNA processing
Aspect: biological process
Evidence codes: IBA biological aspect of ancestor; IEA electronic annotation

Genes annotated directly (6):
- DDX5 (DEAD-box helicase 5): involved in, IEA
- PUS10 (pseudouridylate synthase 10): involved in, IBA; IEA
- METTL3 (methyltransferase like 3): involved in, IEA
- DROSHA (drosha ribonuclease III): involved in, IBA; IEA
- DGCR8 (DGCR8, microprocessor complex subunit): involved in, IEA; IBA
- SRSF3 (serine and arginine rich splicing factor 3): involved in, IEA
